Organism: Drosophila melanogaster
Source: FlyEnrichr library GO Biological Process GeneRIF
Set type: genes linked to the term through PubMed papers that mention both

Genes (22):
- aPKC (atypical protein kinase C)
- Atf3 (Activating transcription factor 3)
- capu (cappuccino)
- cnn (centrosomin)
- crb (crumbs)
- ct (cut)
- Dhc64C (Dynein heavy chain 64C)
- Fas2 (Fasciclin 2)
- ft (fat)
- GM130 (Golgi matrix protein 130 kD)
- IKKepsilon (I-kappaB kinase epsilon)
- jvl (javelin-like)
- Klp10A (Kinesin-like protein at 10A)
- kn (knot)
- Lis-1 (Lissencephaly-1)
- nudE (nudE)
- par-6 (par-6)
- polo (polo)
- slmb (supernumerary limbs)
- spn-F (spn-F)
- Ten-a (Tenascin accessory)
- Ten-m (Tenascin major)

Gene list: regulation of microtubule cytoskeleton organization (GO:0070507)
